microRNA set: negative regulation of dopamine receptor signaling pathway (GO:0060160)
Species: Homo sapiens
Database: miEAA, GO Annotations indirect mature

microRNAs (16):
- hsa-miR-1911-3p
- hsa-miR-324-5p
- hsa-miR-4421
- hsa-miR-5699-3p
- hsa-miR-593-3p
- hsa-miR-6748-3p
- hsa-miR-6753-3p
- hsa-miR-6753-5p
- hsa-miR-6817-3p
- hsa-miR-6818-3p
- hsa-miR-6845-3p
- hsa-miR-6873-3p
- hsa-miR-6895-3p
- hsa-miR-7107-3p
- hsa-miR-7110-3p
- hsa-miR-9-5p
